Organism: Caenorhabditis elegans
Source: WormBase anatomy annotations

Genes expressed here (7):
- nhr-2 (Nuclear hormone receptor family member nhr-2): uncertain, WBPaper00002779
- nhr-23 (Nuclear hormone receptor family member nhr-23): WBPaper00040986
- hcp-3 (Histone H3-like centromeric protein hcp-3): uncertain, WBPaper00005281
- ten-1 (EGF-like domain-containing protein;Teneurin-1;Tox-GHH domain-containing protein): WBPaper00025239
- elt-6 (Transcription factor elt-6): WBPaper00004833
- egl-18 (Putative transcription factor egl-18): WBPaper00004833
- C25D7.10 (TPT domain-containing protein): WBPaper00040986

Genes expressed here: enriched, WBPaper00061340 (300):
ZK430.5 mcm-5 C32B5.18 ZC190.4 nex-2 try-5 kbp-4 akap-1 ivph-3 Y59E9AL.36 hil-2 knl-3 fbxc-36 C14H10.2 trm-1 aipl-1 smc-4 csa-1 Y17D7C.2 ztf-16 dbd-11 ppm-1.G klp-12 F29A7.6 dbd-6
gpn-1 gcn-2 cyb-3 pros-1 dao-5 C37H5.5 his-70 nol-58 ZC373.5 T05H4.11 swsn-6 Y46G5A.7 fbxb-107 col-99 Y73E7A.6 unc-130 nucl-1 ruvb-2 M163.9 ran-2 F26D2.16 fbxb-93 F12E12.12 sas-5 fbxb-90
C04A11.1 sdz-33 tba-2 sfxn-1.4 cya-1 F14F9.5 ribo-1 krr-1 rbd-1 taf-11.2 F59E12.1 npp-10 nta-1 F39F10.4 nssp-35 mix-1 fbxb-10 ruvb-1 hecd-1 T23B5.3 him-10 zipt-2.3 eat-5 clec-266 vrk-1
cdk-2 ent-2 F54H12.5 Y54F10AM.6 F59C12.4 lips-10 npr-18 col-118 ctf-8 rig-4 tir-1 fbxb-101 gpa-8 kal-1 F23B12.7 lin-35 unc-61 thoc-2 duxl-1 inx-3 Y77E11A.12 mom-5 cutl-16 fbxl-5 Y82E9BR.17
F13H10.9 W09D6.1 Y53F4B.16 cav-1 prp-21 Y15E3A.5 algn-12 rbm-3.1 nlp-59 gtnt-50 fbxb-1 T27F7.12 pdxk-1 sna-2 let-418 mtr-4 mel-46 cdl-1 F36H5.4 egl-1 bmk-1 knl-1 B0281.5 top-1 klp-18
C45G7.4 Y38A10A.7 srgp-1 pcn-1 fbxb-92 ztf-13 utp-20 hsp-16.20 pola-1 fbxb-95 Y53C12B.1 Y23H5B.5 rfc-4 T01G1.4 pab-1 ctr-9 F40A3.1 top-2 F33E11.3 C06C3.9 cyb-1 gem-4 ZK1053.4 his-24 F21D5.9
smcl-1 K07C11.7 mfsd-10 clr-1 sup-26 C33F10.8 pole-1 C06E1.1 C10B5.3 gldi-11 toe-1 F58H1.7 tag-196 B0464.6 W04A8.2 rpoa-12 hcp-6 ham-1 shc-2 T28C6.11 fezf-1 unc-31 bub-1 zyg-1 snrp-200
K04B12.2 kle-2 hlh-2 Y40A1A.2 acs-4 apc-1 trr-1 Y73C8B.2 glit-1 fbxc-21 C56E6.2 ins-34 btb-6 F55C9.14 lig-1 atg-9 nsun-1 gpa-9 inx-2 sul-1 lelo-4 sem-5 prp-19 dbd-12 scav-2
sex-1 isw-1 scc-3 fbxb-96 T11B7.2 best-20 npp-11 F19C7.2 bub-3 smc-3 rpoa-1 rbm-3.2 ceh-27 T06A10.107 Y38F2AR.12 fzy-1 F15A4.2 B0507.3 dyf-7 fbxc-39 fbxb-62 Y48G10A.2 F10C2.5 C39B5.2 Y50E8A.5
rod-1 F36G3.2 T20B12.3 cutl-3 sep-1 cdt-1 W04G5.8 lgc-5 R09F10.8 aspm-1 cpg-9 npr-12 lin-53 Y53F4B.9 ceh-6 zeel-1 capg-2 F07C6.4 sld-2 sod-4 ZC449.5 npp-1 F08F8.6 T24H7.8 mcm-7
F45E10.2 swsn-4 skpo-1 C50F4.6 nosr-1 fbxc-25 ssb-1 fbxb-66 atz-1 fbxb-56 mel-28 ztf-29 polk-1 C07D10.5 gei-14 Y18H1A.11 ama-1 rgs-9 K12H6.6 citk-2 cpf-1 C35E7.5 dcr-1 M03B6.4 lact-5
kin-34 prp-8 EGAP2.1 C18A3.3 mes-4 F02D8.4 fbxc-40 eftu-2 chk-1 ZC513.14 Y65A5A.1 fkb-7 cfim-2 eva-1 T11B7.1 fbxb-40 C16A3.6 tab-1 Y43F8B.2 F36D3.1 acs-2 exo-3 col-176 F33H2.3 lag-2

Structure: ABplpappaa
embryonic cell
Identifier: WBbt:0006551
Parent terms: is a embryonic cell
